Disease: early-onset immune dysregulation due to DOCK11 complete deficiency
Species: Homo sapiens
Database: GenCC gene-disease validity submissions
Identifier: MONDO:0958138

Genes (1):
- DOCK11 (dedicator of cytokinesis 11): supportive (x-linked recessive, Orphanet) PMID:37342957
